# Rarg (retinoic acid receptor, gamma)

Organism: Mus musculus
Source: TFLink, small-scale evidence

Targets (31):
- Tgfbr3 (transforming growth factor, beta receptor III): inferred by curator [TRED]; PMID 17202159
- Cyp26a1 (cytochrome P450, family 26, subfamily a, polypeptide 1): inferred by curator [TRED, TRRUST]; PMID 17202159, 9442090, 29087512
- Mdk (midkine): inferred by curator [TRED]; PMID 17202159
- Cnr1 (cannabinoid receptor 1): inferred by curator [TRRUST]; PMID 29087512, 20410309
- Fas (Fas cell surface death receptor): inferred by curator [TRED]; PMID 17202159
- Hoxd4 (homeobox D4): inferred by curator [TRED]; PMID 17202159
- Pcdha4 (protocadherin alpha 4): inferred by curator [TRRUST]; PMID 29087512, 20410309
- Il17a (interleukin 17A): inferred by curator [TRRUST]; PMID 21061434, 29087512
- Cnot9 (CCR4-NOT transcription complex, subunit 9): inferred by curator [TRED]; PMID 17202159
- Lamb1 (laminin B1): inferred by curator [TRED]; PMID 17202159
- Ucp1 (uncoupling protein 1 (mitochondrial, proton carrier)): inferred by curator [TRED]; PMID 17202159
- Fli1 (Fli1 proto-oncogene, ETS transcription factor): inferred by curator [TRED]; PMID 17202159
- Nkx2-1 (NK2 homeobox 1): inferred by curator [TRED]; PMID 17202159
- Rara (retinoic acid receptor, alpha): inferred by curator [TRED]; PMID 17202159
- Pou5f1 (POU domain, class 5, transcription factor 1): inferred by curator [TRED]; PMID 17202159
- H1f0 (H1.0 linker histone): inferred by curator [TRED]; PMID 17202159
- Grip1 (glutamate receptor interacting protein 1): inferred by curator [TRED]; PMID 17202159
- Hoxb4 (homeobox B4): inferred by curator [TRED]; PMID 17202159
- Col1a2 (collagen, type I, alpha 2): inferred by curator [TRED]; PMID 17202159
- Flii (flightless I actin binding protein): inferred by curator [TRED]; PMID 17202159
- Trh (thyrotropin releasing hormone): inferred by curator [TRED]; PMID 17202159
- Ncoa2 (nuclear receptor coactivator 2): inferred by curator [TRED]; PMID 17202159
- Tgm2 (transglutaminase 2, C polypeptide): inferred by curator [TRED]; PMID 17202159
- Tgm1 (transglutaminase 1, K polypeptide): inferred by curator [TRED]; PMID 17202159
- Pcp2 (Purkinje cell protein 2 (L7)): inferred by curator [TRED]; PMID 17202159
- Ctnnb1 (catenin beta 1): inferred by curator [TRED]; PMID 17202159
- Cryab (crystallin, alpha B): inferred by curator [TRED]; PMID 17202159
- Lgals12 (lectin, galactose binding, soluble 12): inferred by curator [TRED]; PMID 17202159
- Hoxb1 (homeobox B1): inferred by curator [TRED]; PMID 17202159
- Scd1 (stearoyl-Coenzyme A desaturase 1): inferred by curator [TRED]; PMID 17202159
- Pitx2 (paired-like homeodomain transcription factor 2): inferred by curator [TRRUST]; PMID 20122913, 29087512
